# UBE2E1-AS1

Organism: Homo sapiens
Source: Enrichr library lncHUB lncRNA Co-Expression
Set type: genes whose expression correlates most with the named gene across public RNA-seq samples
Resource: https://amp.pharm.mssm.edu/lnchub/

Genes (100):
- CDKL3 (cyclin dependent kinase like 3)
- RGMA (repulsive guidance molecule BMP co-receptor a)
- FEZ1 (fasciculation and elongation protein zeta 1)
- GFAP (glial fibrillary acidic protein)
- GPM6B (glycoprotein M6B)
- TUBB2B (tubulin beta 2B class IIb)
- PCDHGB1 (protocadherin gamma subfamily B, 1)
- SYT11 (synaptotagmin 11)
- PCDHGB2 (protocadherin gamma subfamily B, 2)
- PCDHGB3 (protocadherin gamma subfamily B, 3)
- PCDHGA11 (protocadherin gamma subfamily A, 11)
- HEPN1 (hepatocellular carcinoma, down-regulated 1)
- SHISA4 (shisa family member 4)
- SPACDR (sperm acrosome developmental regulator)
- LIX1 (limb and CNS expressed 1)
- RFTN2 (raftlin family member 2)
- PCDHGB7 (protocadherin gamma subfamily B, 7)
- FAM181B (family with sequence similarity 181 member B)
- PCDHGA6 (protocadherin gamma subfamily A, 6)
- BAALC (BAALC binder of MAP3K1 and KLF4)
- DNAJC18 (DnaJ heat shock protein family (Hsp40) member C18)
- TUBA1A (tubulin alpha 1a)
- CLIP3 (CAP-Gly domain containing linker protein 3)
- YWHAE (tyrosine 3-monooxygenase/tryptophan 5-monooxygenase activation protein epsilon)
- PCDHGB6 (protocadherin gamma subfamily B, 6)
- NLGN2 (neuroligin 2)
- ERI3 (ERI1 exoribonuclease family member 3)
- FAM181A (family with sequence similarity 181 member A)
- FAM229B (family with sequence similarity 229 member B)
- PCDHGC5 (protocadherin gamma subfamily C, 5)
- METRN (meteorin, glial cell differentiation regulator)
- SMARCD3 (SWI/SNF related BAF chromatin remodeling complex subunit D3)
- SCRG1 (stimulator of chondrogenesis 1)
- DTNA (dystrobrevin alpha)
- UBE2E1 (ubiquitin conjugating enzyme E2 E1)
- ATAT1 (alpha tubulin acetyltransferase 1)
- IQCK (IQ motif containing K)
- TTYH1 (tweety family member 1)
- TRIM9 (tripartite motif containing 9)
- SCHIP1 (schwannomin interacting protein 1)
- DCLK2 (doublecortin like kinase 2)
- IQCJ-SCHIP1 (IQCJ-SCHIP1 readthrough)
- ZNF501 (zinc finger protein 501)
- UBE2D4 (ubiquitin conjugating enzyme E2 D4)
- MSANTD3-TMEFF1 (MSANTD3-TMEFF1 readthrough)
- PPP2R2B (protein phosphatase 2 regulatory subunit Bbeta)
- GDF1 (growth differentiation factor 1)
- ACYP2 (acylphosphatase 2)
- TMEFF1 (transmembrane protein with EGF like and two follistatin like domains 1)
- PCDHGA2 (protocadherin gamma subfamily A, 2)
- RHEB (Ras homolog, mTORC1 binding)
- POU3F2 (POU class 3 homeobox 2)
- MLC1 (modulator of VRAC current 1)
- CHST10 (carbohydrate sulfotransferase 10)
- MAPK8IP1 (mitogen-activated protein kinase 8 interacting protein 1)
- NKAIN4 (sodium/potassium transporting ATPase interacting 4)
- FYN (FYN proto-oncogene, Src family tyrosine kinase)
- CACNG7 (calcium voltage-gated channel auxiliary subunit gamma 7)
- ATP1B2 (ATPase Na+/K+ transporting subunit beta 2)
- MIR9-1HG (MIR9-1 host gene)
- SRI (sorcin)
- SALL2 (spalt like transcription factor 2)
- PCDHGB5 (protocadherin gamma subfamily B, 5)
- PSAT1 (phosphoserine aminotransferase 1)
- PCDHGA7 (protocadherin gamma subfamily A, 7)
- FMN2 (formin 2)
- JAM2 (junctional adhesion molecule 2)
- CASTOR3P (CASTOR family member 3, pseudogene)
- PCDHGA5 (protocadherin gamma subfamily A, 5)
- PRTFDC1 (phosphoribosyl transferase domain containing 1)
- NIM1K (NIM1 serine/threonine protein kinase)
- RAB41 (RAB41, member RAS oncogene family)
- PCDHGA4 (protocadherin gamma subfamily A, 4)
- PSRC1 (proline and serine rich coiled-coil 1)
- SLC1A3 (solute carrier family 1 member 3)
- PCDHGA3 (protocadherin gamma subfamily A, 3)
- RND2 (Rho family GTPase 2)
- GPM6A (glycoprotein M6A)
- PCDHGA8 (protocadherin gamma subfamily A, 8)
- ASB3 (ankyrin repeat and SOCS box containing 3)
- CTNND2 (catenin delta 2)
- GPR173 (G protein-coupled receptor 173)
- QKI (QKI, KH domain containing RNA binding)
- FJX1 (four-jointed box kinase 1)
- PURG (purine rich element binding protein G)
- TSC22D4 (TSC22 domain family member 4)
- GPRC5B (G protein-coupled receptor class C group 5 member B)
- RFX4 (regulatory factor X4)
- PEA15 (proliferation and apoptosis adaptor protein 15)
- PCDHGB4 (protocadherin gamma subfamily B, 4)
- HEPACAM (hepatic and glial cell adhesion molecule)
- PCDHGA10 (protocadherin gamma subfamily A, 10)
- PMP2 (peripheral myelin protein 2)
- PCDHGA1 (protocadherin gamma subfamily A, 1)
- BRD3OS (BRD3 opposite strand)
- COA5 (cytochrome c oxidase assembly factor 5)
- ZNF853 (zinc finger protein 853)
- PCDHGA9 (protocadherin gamma subfamily A, 9)
- ING4 (inhibitor of growth family member 4)
- CERS1 (ceramide synthase 1)
